# ZBTB2 (zinc finger and BTB domain containing 2)

Organism: Homo sapiens
Source: ChEA3 tissue library, liver
Content: genes co-expressed with the factor in samples of this tissue

Co-expressed genes (300):
GZF1, E2F3, ITPRIP, CDK17, TEX10, NKRF, CBFB, PRDM8, MAPRE1, DPF1, ACTR2, DDX3X, RGS20, CBARP, CD44, NUP98, DNTTIP2, GYG1, TLE4, PMAIP1, FGF2, INA, ACTR3, HSP90AA1, WDR47,
QRFP, GLMN, ATP2C1, ZBED4, PHF20, FOSL1, ABCC1, CAB39, PTP4A2, FAM13B, TATDN2P2, DNAJB6, GNB1, ACTR8, HSP90AB1, PLEKHB2, DDX20, SRSF3, ETF1, DDX5, HNRNPK, DLX2, VPS37B, TRA2B, KHDRBS1,
PSMD2, BICD2, UBASH3B, IQCB1, NRIP3, YRDC, RCOR1, DNAJC18, CHST10, PPRC1, STK24, IL11, GNAI3, ADAM17, HMGA1, KLHL18, SGTB, TOP2B, CALU, MTMR2, TWIST2, G3BP2, ZNF317, MKRN2, SYNCRIP,
ZC3H7A, ARHGAP23, SFPQ, AK5, ICAM5, HNRNPA2B1, SH2D5, SFRP1, GNL2, DENND5A, ECD, ANKLE2, ZFP69B, MAP3K7, DHX15, VPS26A, SEC14L1P1, XRN2, CAPZA1, NOLC1, ZNF697, NEDD1, GTF3C4, ZNF14, SEMA7A,
HIVEP2, BAG5, NOL11, FOXD1, SSH1, MORF4L1, C4orf46, NSMAF, HNRNPR, TLK2, CHN1, RNF4, CORO2B, JMJD6, RECQL, LUZP1, GUSBP5, CCDC136, ARF6, ZSCAN12, HNRNPC, KPNA4, LIMK1, STK17B, HSPH1,
TRERF1, LRRC8C, EIF4G2, NFKB1, TMSB15B, MEX3C, WDR82, AKAP10, PTPN1, NUP93, KCTD10, ZFR, MAP4K5, METTL9, OGFOD1, GPBP1, CHORDC1, UBE2D3, TRIM62, CCDC43, ZNF416, KCTD9, YWHAG, SF3A3, FOXF1,
NFYA, PLEKHA3P1, RBM22, STC2, GSPT1, PRNP, DBIL5P, AP3B1, DDX47, RP11-73M18.2, POP1, CAVIN4, IL12A, SLC7A5P1, SCRN1, PRR5L, IL27RA, PNMA1, ZNF17, TMEM240, NCS1, XRCC6, MSANTD3, TSR1, SKI,
ATP2B1, SPRTN, IPPK, SAMD8, DDX50, LPAR1, CSGALNACT2, ANKRD28, E2F7, PANX1, MCMBP, HSF2, RNF24, GNA12, MACF1, SCAF8, WTAP, WDR1, NUCLEOLIN, NR4A3, GNA13, DDX21, LRP12, RNF6, SYT11,
ANO4, GLIPR1, PDCL, SMG8, USP7, KIF3C, ITPRIPL1, UBE2Z, HMGN2P3, KIRREL1, RUNX1, USP36, AMD1, ZNF134, ACTN1, CORO1C, TPM4, CCNJ, CSRNP2, HIC1, ATP7A, GTPBP4, PRKCI, CLIP3, SLC4A7,
AL022397.1, MED17, BTBD1, SMNDC1, PIK3CD, GPR3, DNM1L, SLC71A2, MAK16, SPINDOC, TMEM217, POLR3D, PTBP3, CDYL, ILF3, TPD52L2, DPF2, M6PR, ELF4, SLC24A1, RP13-39P12.2, TMEM237, ITGA2, CCNK, CEP135,
TTC27, TGFBRAP1, STK32C, PKM, FMN2, SH2B3, IGF2BP3, RBM44, PRDM4, YBX3, HSPD1, TFAP2E, IKBIP, INTS6L, IFFO2, MTHFD1L, WDFY1, MYLIP, CLIP2, ACAP2, BUB3, RTL6, PHTF1, IFRD1, AGTPBP1,
SMARCA5, RASA3, CRY1, UQCRFS1P2, BTN2A1, CAP1, HERC4, YKT6, SNAI1, APOBEC3C, NAA15, STK10, FOXO3B, MSN, RP11-989E6.13, ABCF2, MTFR2, HMGA1P1, ABL1, RHEBL1, RAB23, SLC7A1, DIRAS1, ZNHIT6, TMEM200A
